Jarid2 (jumonji and AT-rich interaction domain containing 2) (part 3 of 4)
Mus musculus, TFLink, small- and large-scale evidence

Targets, continued:
Mlf2, Mlh1, Mlh3, Mlkl, Mllt1, Mllt10, Mllt3, Mllt6, Mlph, Mlxip, Mlxipl, Mlycd, Mmaa, Mmab, Mmachc, Mmadhc, Mmd2, Mme, Mmel1, Mmgt2, Mmp14, Mmp15, Mmp16, Mmp17, Mmp2,
Mmp23, Mmp24, Mmp25, Mmp28, Mmp9, Mms19, Mms22l, Mn1, Mnat1, Mnd1, Mnmip1, Mns1, Mnt, Mnx1, Moap1, Mob1a, Mob2, Mob3a, Mob3b, Mob3c, Mob4, Mocos, Mocs1, Mocs2, Mogat1,
Mogs, Mon1a, Mon1b, Mon2, Morc1, Morc2a, Morc2b, Morc3, Morc4, Morf4l1, Morf4l2, Morn1, Morn2, Morn4, Morn5, Mosmo, Mov10, Mov10l1, Moxd1, Mpc1, Mpc2, Mpdu1, Mpdz, Mpg, Mphosph10,
Mphosph6, Mphosph8, Mphosph9, Mplkip, Mplkipl1, Mpnd, Mpo, Mpp2, Mpp3, Mpped1, Mpped2, Mprip, Mpv17, Mpv17l, Mpv17l2, Mpzl1, Mpzl3, Mrap2, Mras, Mrc2, Mreg, Mrfap1, Mrgbp, Mrgprd, Mrgpre,
Mri1, Mrm1, Mrm2, Mrm3, Mrnip, Mro, Mroh1, Mroh2a, Mroh5, Mroh7, Mrpl1, Mrpl11, Mrpl12, Mrpl13, Mrpl14, Mrpl15, Mrpl16, Mrpl17, Mrpl19, Mrpl2, Mrpl20, Mrpl21, Mrpl23, Mrpl27, Mrpl28,
Mrpl3, Mrpl30, Mrpl32, Mrpl33, Mrpl34, Mrpl37, Mrpl39, Mrpl41, Mrpl42, Mrpl43, Mrpl44, Mrpl46, Mrpl47, Mrpl48, Mrpl49, Mrpl50, Mrpl51, Mrpl52, Mrpl54, Mrpl58, Mrps11, Mrps12, Mrps14, Mrps15, Mrps16,
Mrps17, Mrps18a, Mrps18c, Mrps2, Mrps21, Mrps22, Mrps23, Mrps24, Mrps25, Mrps26, Mrps27, Mrps31, Mrps33, Mrps5, Mrps6, Mrps7, Mrrf, Mrs2, Mrtfb, Mrto4, Ms4a19, Msantd2, Msantd3, Msc, Msh2,
Msh4, Msh6, Msi1, Msl1, Msl2, Msl3, Msl3l2, Msmb, Msmo1, Msn, Msrb2, Msrb3, Msto1, Msx1, Msx2, Msx3, Mt-Cyb, Mt1, Mt2, Mt3, Mta3, Mtarc1, Mtarc2, Mtbp, Mtch1,
Mtch2, Mtcl1, Mtcl2, Mtco1, Mtcp1, Mtdh, Mterf1b, Mterf3, Mterf4, Mtf2, Mtfmt, Mtfr1l, Mtfr2, Mtg1, Mtg2, Mthfd1l, Mthfd2l, Mthfsd, Mtif2, Mtif3, Mtmr1, Mtmr10, Mtmr11, Mtmr12, Mtmr2,
Mtmr6, Mtmr7, Mtmr9, Mtnap1, Mtnd1, Mtnd2, Mtnd5, Mtnd6, Mtnr1a, Mtnr1b, Mtpap, Mtpn, Mtr, Mtres1, Mtrex, Mtrr, Mtss1, Mtss2, Mttp, Mturn, Mtus1, Mtus2, Mtx1, Mtx2, Mtx3,
Muc1, Mul1, Mus81, Mutyh, Mvb12b, Mvk, Mxd1, Mxd3, Mxd4, Mxi1, Mxra7, Mxra8, Myadml2, Myb, Mybbp1a, Mybl2, Mybpc2, Myc, Mycbp, Mycbp2, Mycl, Mycn, Myd88, Mydgf, Myef2,
Myg1, Myh10, Myh11, Myh14, Myh7b, Myl12a, Myl3, Myl4, Myl6b, Myl9, Mylip, Mylk, Mylk2, Mymx, Mynn, Myo10, Myo15a, Myo15b, Myo18a, Myo19, Myo1c, Myo1d, Myo1g, Myo1h, Myo3a,
Myo5a, Myo5b, Myo6, Myo9b, Myocd, Myod1, Myom3, Myorg, Mypop, Myrf, Myrip, Mysm1, Myt1l, Myzap, Mzf1, Mzt1, N4bp1, N4bp2, N4bp2l1, N4bp2l2, Naa10, Naa12, Naa15, Naa16, Naa20,
Naa30, Naa35, Naa38, Naa40, Naa50, Naa60, Nab1, Nab2, Nabp1, Nabp2, Nacc1, Nacc2, Nae1, Naf1, Naga, Nagk, Naglu, Nagpa, Nags, Nalf1, Nalf2, Nampt, Nanos1, Nanp, Nans,
Nap1l4, Nap1l5, Napa, Napb, Napepld, Napg, Narf, Nars2, Nat10, Nat8f1, Nat8f2, Nat8f4, Nat8l, Nat9, Natd1, Nav1, Nav2, Nav3, Naxd, Naxe, Nbea, Nbeal1, Nbeal2, Nbl1, Nbn,
Nbr1, Ncald, Ncam1, Ncam2, Ncan, Ncapd2, Ncapg, Ncapg2, Ncaph, Ncaph2, Ncbp2, Ncbp2as2, Ncbp3, Ncdn, Nceh1, Ncf1, Ncf4, Nck1, Nck2, Nckap1, Nckap5, Nckap5l, Nckipsd, Ncln, Ncmap,
Ncoa1, Ncoa2, Ncoa7, Ncor2, Ncs1, Ncstn, Ndc1, Ndc80, Nde1, Ndfip1, Ndfip2, Ndn, Ndnf, Ndor1, Ndrg1, Ndrg3, Ndrg4, Ndst3, Ndufa1, Ndufa10, Ndufa11, Ndufa12, Ndufa13, Ndufa2, Ndufa3,
Ndufa5, Ndufa6, Ndufab1, Ndufaf1, Ndufaf3, Ndufaf4, Ndufaf5, Ndufaf6, Ndufaf7, Ndufb10, Ndufb2, Ndufb3, Ndufb5, Ndufb6, Ndufb8, Ndufb9, Ndufc1, Ndufc2, Ndufs1, Ndufs2, Ndufs3, Ndufs5, Ndufs6, Ndufs7, Ndufs8,
Ndufv1, Ndufv2, Ndufv3, Nebl, Necab1, Necab2, Necab3, Necap1, Necap2, Nectin1, Nectin2, Nectin3, Nedd1, Nedd4, Nedd4l, Nedd8, Nefh, Nefl, Nefm, Negr1, Neil1, Neil2, Neil3, Nek1, Nek10,
Nek11, Nek2, Nek3, Nek4, Nek5, Nek7, Nek8, Nek9, Nelfa, Nelfb, Nell1, Nell2, Nemp1, Nemp2, Nes, Net1, Neto1, Neto2, Neu2, Neu3, Neurl1a, Neurl1b, Neurl2, Neurod1, Neurod2,
Neurod4, Neurog1, Neurog3, Nexmif, Nexn, Nf1, Nf2, Nfam1, Nfasc, Nfat5, Nfatc2, Nfatc2ip, Nfatc3, Nfatc4, Nfe2l1, Nfe2l2, Nfe2l3, Nfia, Nfib, Nfic, Nfil3, Nfix, Nfkb1, Nfkb2, Nfkbib,
Nfkbid, Nfkbiz, Nfrkb, Nfs1, Nfu1, Nfx1, Nfxl1, Nfyb, Nfyc, Ngb, Ngdn, Ngef, Ngf, Ngly1, Ngrn, Nhej1, Nherf1, Nhlh2, Nhlrc1, Nhlrc2, Nhlrc3, Nhp2, Nhs, Nhsl2, Niban1,
Niban3, Nicol1, Nid2, Nif3l1, Nifk, Nim1k, Nin, Ninj1, Ninj2, Ninl, Nip7, Nipa2, Nipal1, Nipal2, Nipal3, Nipal4, Nipbl, Nipsnap1, Nipsnap2, Nipsnap3a, Nipsnap3b, Nisch, Nit1, Nkain2, Nkain3,
Nkain4, Nkapd1, Nkd1, Nkd2, Nkiras1, Nkiras2, Nkpd1, Nktr, Nkx1-1, Nkx1-2, Nkx2-1, Nkx2-2, Nkx2-3, Nkx2-4, Nkx2-5, Nkx2-6, Nkx2-9, Nkx3-1, Nkx3-2, Nkx6-1, Nkx6-2, Nle1, Nlgn1, Nlgn2, Nln,
Nlrp3, Nlrp6, Nlrx1, Nmbr, Nmd3, Nme1, Nme2, Nme3, Nme4, Nme6, Nmi, Nmnat1, Nmnat2, Nmral1, Nmrk1, Nmt1, Nmu, Nnat, Nnt, Noa1, Nob1, Nobox, Noc3l, Noc4l, Noct,
Nod1, Nod2, Nog, Nol10, Nol11, Nol12, Nol3, Nol4, Nol4l, Nol6, Nol7, Nol8, Nol9, Nomo1, Nono, Nop10, Nop14, Nop16, Nop2, Nop53, Nop56, Nop58, Nos1, Nos1ap, Nosip,
Notch1, Notch3, Noto, Notum, Nova1, Nova2, Nox4, Noxa1, Noxo1, Npas1, Npas2, Npas4, Npat, Npbwr1, Npc1, Npcd, Npdc1, Npepl1, Npffr1, Npffr2, Nphp3, Nphp4, Nphs1, Nphs2, Npl,
Npm1, Npnt, Nppc, Npr1, Npr2, Npr3, Nprl2, Nprl3, Nptx1, Nptx2, Nptxr, Npw, Npy, Npy1r, Npy2r, Npy4r, Npy5r, Nqo2, Nr1d1, Nr1h2, Nr1h3, Nr2c1, Nr2c2, Nr2c2ap, Nr2e1,
Nr2f1, Nr2f2, Nr2f6, Nr3c2, Nr4a2, Nr4a3, Nr5a1, Nr5a2, Nr6a1, Nradd, Nrarp, Nrbp1, Nrbp2, Nrcam, Nrdc, Nrde2, Nrep, Nrf1, Nrg1, Nrg2, Nrg3, Nrg4, Nrip1, Nrip3, Nrk,
Nrl, Nrn1, Nrp1, Nrp2, Nrros, Nrsn1, Nrtn, Nrxn1, Nrxn2, Nrxn3, Nsd2, Nsd3, Nsdhl, Nsfl1c, Nsg1, Nsg2, Nsl1, Nsmaf, Nsmce1, Nsmce2, Nsmce3, Nsmce4a, Nsmf, Nsrp1, Nsun2,
Nsun3, Nsun4, Nsun5, Nsun6, Nsun7, Nt5c, Nt5c1a, Nt5c2, Nt5c3, Nt5c3b, Nt5dc1, Nt5dc3, Nt5e, Nt5m, Ntan1, Ntaq1, Ntf3, Nthl1, Ntm, Ntmt1, Ntn1, Ntn3, Ntn4, Ntng1, Ntng2,
Ntpcr, Ntrk1, Ntrk2, Ntrk3, Ntsr1, Nuak1, Nuak2, Nub1, Nubp1, Nubp2, Nubpl, Nucb1, Nucb2, Nucleolin, Nudc, Nudcd1, Nudcd2, Nudt1, Nudt12, Nudt13, Nudt16, Nudt17, Nudt18, Nudt19, Nudt2,
Nudt21, Nudt22, Nudt4, Nudt5, Nudt7, Nudt8, Nudt9, Nuf2, Nufip1, Nufip2, Numb, Nup133, Nup153, Nup160, Nup205, Nup210, Nup214, Nup35, Nup37, Nup54, Nup62cl, Nup85, Nup93, Nus1, Nvl,
Nwd2, Nxf1, Nxf2, Nxpe3, Nxph1, Nxph2, Nxph4, Nxt1, Nyap1, Nyap2, Nynrin, Nyx, Oaf, Oas1h, Oasl1, Oat, Obi1, Obscn, Obsl1, Oc90, Ocel1, Ociad1, Ocln, Ocrl, Odad1,
Odad3, Odad4, Odc1, Odf2, Odf2l, Odr4, Ofd1, Ogdhl, Ogfod1, Ogfod2, Ogfod3, Ogfr, Ogg1, Ogt, Ola1, Olfm1, Olfm3, Olfml2a, Olfml2b, Olig1, Olig2, Olig3, Oma1, Omt2b, Onecut1,
Onecut2, Onecut3, Opa1, Opa3, Opcml, Ophn1, Oplah, Opn1sw, Oprd1, Oprk1, Oprl1, Oprm1, Optc, Optn, Or10am5, Or2ag16, Or2ag2, Or2i1, Or52m2, Or52n4, Or8h10, Or8u8, Orai1, Orai2, Orc2,
Orc3, Orc4, Orc5, Ormdl1, Ormdl2, Ormdl3, Osbp2, Osbpl10, Osbpl1a, Osbpl2, Osbpl5, Osbpl6, Osbpl7, Osbpl8, Osbpl9, Oscp1, Oser1, Osgep, Osgin2, Osmr, Osr1, Osr2, Ost4, Ostf1, Ostm1,
Otop1, Otop2, Otop3, Otp, Otub1, Otub2, Otud3, Otud4, Otud5, Otud6b, Otud7a, Otulin, Otulinl, Otx1, Ovca2, Ovol1, Ovol2, Oxa1l, Oxct1, Oxct2a, Oxct2b, Oxld1, Oxnad1, Oxr1, Oxsm,
Oxsr1, Oxt, Oxtr, P2rx4, P2rx5, P2rx7, P2ry1, P2ry2, P3h1, P3h2, P3h4, P4ha1, P4ha2, P4ha3, P4hb, P4htm, Pabir1, Pabir2, Pabpc1, Pabpc4, Pabpc5, Pabpc6, Pacc1, Pacrg, Pacrgl,
Pacs1, Pacs2, Pacsin1, Pacsin2, Pacsin3, Pafah1b1, Pafah1b2, Pafah1b3, Pafah2, Pag1, Pagr1b, Paics, Paip1, Paip2, Paip2b, Pak1, Pak1ip1, Pak3, Pak5, Pak6, Pakap, Palb2, Palld, Palm, Palm3,
Palmd, Pals1, Pals2, Pam, Pam16, Pamr1, Pan3, Pank1, Pank2, Pank3, Pank4, Panx1, Panx2, Paox, Papln, Papola, Papolb, Pappa, Papss1, Papss2, Paqr3, Paqr4, Paqr5, Paqr6, Paqr7,
Paqr8, Paqr9, Pard3, Pard3b, Pard6a, Pard6b, Parg, Park7, Parl, Parm1, Parn, Parp11, Parp12, Parp14, Parp16, Parp2, Parp3, Parp4, Parp6, Parp8, Parp9, Parpbp, Pars2, Parva, Parvb,
Parvg, Pask, Pate2, Patj, Patl1, Patl2, Patz1, Pax1, Pax2, Pax3, Pax5, Pax6, Pax7, Pax8, Pax9, Paxbp1, Paxx, Pbk, Pbld1, Pbld2, Pbp2, Pbrm1, Pbx1, Pbx3, Pbx4,
Pcbd2, Pcbp1, Pcbp2, Pcbp3, Pcbp4, Pcca, Pccb, Pcdh1, Pcdh10, Pcdh11x, Pcdh15, Pcdh17, Pcdh18, Pcdh19, Pcdh7, Pcdh8, Pcdh9, Pcdha1, Pcdha10, Pcdha11, Pcdha12, Pcdha2, Pcdha3, Pcdha4, Pcdha4b,
Pcdha6, Pcdhac1, Pcdhac2, Pcdhb11, Pcdhb13, Pcdhb14, Pcdhb17, Pcdhb19, Pcdhb3, Pcdhb4, Pcdhb7, Pcdhga11, Pcdhga12, Pcdhga4, Pcdhga7, Pcdhga8, Pcdhga9, Pcdhgb1, Pcdhgb2, Pcdhgb4, Pcdhgb5, Pcdhgb7, Pcdhgc3, Pcdhgc4, Pced1a,
Pced1b, Pcf11, Pcgf1, Pcgf2, Pcgf3, Pcgf5, Pcgf6, Pcid2, Pcif1, Pclo, Pcm1, Pcmt1, Pcmtd1, Pcmtd2, Pcna, Pcnp, Pcnx2, Pcnx4, Pcolce, Pcolce2, Pcp4, Pcsk2, Pcsk4, Pcsk5, Pcsk6,
Pcsk7, Pcsk9, Pcyox1, Pcyox1l, Pcyt1a, Pcyt2, Pdap1, Pdcd11, Pdcd2, Pdcd2l, Pdcd5, Pdcd7, Pdcl3, Pde10a, Pde11a, Pde1b, Pde1c, Pde3a, Pde3b, Pde4a, Pde4b, Pde4c, Pde4d, Pde4dip, Pde5a,
Pde7a, Pde7b, Pde8a, Pde8b, Pdf, Pdgfa, Pdgfb, Pdgfc, Pdgfd, Pdgfra, Pdgfrb, Pdgfrl, Pdhb, Pdk1, Pdk2, Pdk4, Pdlim1, Pdlim2, Pdlim3, Pdlim4, Pdlim5, Pdlim7, Pdp1, Pdpk1, Pdpr,
Pdrg1, Pds5a, Pds5b, Pdss1, Pdss2, Pdx1, Pdxdc1, Pdxk, Pdxp, Pdyn, Pdzd2, Pdzd7, Pdzd8, Pdzrn3, Pdzrn4, Pear1, Pebp1, Pecr, Peds1, Peg10, Peli1, Peli2, Pelo, Pemt, Penk,
Pepd, Per1, Per2, Per3, Perp, Pes1, Pex1, Pex10, Pex11b, Pex11g, Pex12, Pex13, Pex16, Pex3, Pex5, Pex5l, Pex7, Pfas, Pfdn1, Pfdn2, Pfdn4, Pfdn5, Pfkfb2, Pfkfb3, Pfkm,
Pfn2, Pfn4, Pgam1, Pgam5, Pgap2, Pgap3, Pgap4, Pgbd1, Pgbd5, Pgf, Pgghg, Pggt1b, Pgk1, Pglyrp1, Pgm2, Pgm2l1, Pgm3, Pgm5, Pgpep1, Pgpep1l, Pgr, Pgr15l, Pgrmc2, Pgs1, Phactr1,
Phactr2, Phactr3, Phax, Phb1, Phb2, Pheta1, Pheta2, Phf1, Phf12, Phf13, Phf19, Phf2, Phf20l1, Phf21a, Phf21b, Phf24, Phf3, Phf5a, Phf6, Phf7, Phip, Phka1, Phka2, Phkb, Phlda1,
Phlda2, Phlda3, Phldb1, Phldb2, Phldb3, Phlpp1, Phospho1, Phospho2, Phox2a, Phox2b, Phpt1, Phrf1, Phtf1, Phtf2, Phyh, Phyhd1, Phyhip, Phyhipl, Phykpl, Pi4ka, Pianp, Pias1, Pias2, Pias3, Pick1,
Pid1, Pidd1, Pierce2, Piezo1, Piezo2, Pigb, Pigc, Pigg, Pigh, Pigk, Pigl, Pigm, Pign, Pigo, Pigp, Pigq, Pigt, Pigu, Pigv, Pigw, Pigx, Pigyl, Pigz, Pih1d1, Pih1d2,
Pik3ap1, Pik3c2b, Pik3c2g, Pik3ca, Pik3cb, Pik3cd, Pik3ip1, Pik3r1, Pik3r2, Pik3r3, Pik3r4, Pikfyve, Pim2, Pim3, Pimreg, Pin1, Pink1, Pip4k2a, Pip4k2c, Pip4p1, Pip5k1b, Pip5k1c, Pip5kl1, Pir, Pisd,
Pitpna, Pitpnb, Pitpnc1, Pitpnm2, Pitpnm3, Pitrm1, Pitx1, Pitx2, Pitx3, Piwil1, Piwil2, Piwil4, Pjvk, Pkd1, Pkd2l2, Pkdcc, Pkdrej, Pkhd1l1, Pkia, Pkib, Pkig, Pkm, Pkn1, Pkn2, Pkn3,
Pknox2, Pkp1, Pkp3, Pkp4, Pla2g12a, Pla2g15, Pla2g2c, Pla2g4b, Pla2g5, Pla2g6, Pla2r1, Plaa, Plaat1, Plaat5, Plag1, Plagl1, Plau, Plbd1, Plbd2, Plcb1, Plcb2, Plcb3, Plcb4, Plcd1, Plcd3,
Plce1, Plcg1, Plcg2, Plch1, Plch2, Plcl1, Plcl2, Plcxd2, Plcxd3, Pld1, Pld3, Pld5, Plec, Plek, Plek2, Plekha1, Plekha2, Plekha4, Plekha6, Plekha7, Plekha8, Plekhb1, Plekhb2, Plekhd1, Plekhf1,
Plekhf2, Plekhg1, Plekhg2, Plekhg3, Plekhg4, Plekhg5, Plekhg6, Plekhh1, Plekhh2, Plekhh3, Plekhj1, Plekhm1, Plekhm2, Plekhm3, Plekho1, Plet1, Plgrkt, Plin2, Plin3, Plk1, Plk2, Plk3, Plk5, Pllp, Plod1,
Plod2, Plpp1, Plpp2, Plpp4, Plpp5, Plpp6, Plpp7, Plppr1, Plppr2, Plppr3, Plppr4, Plppr5, Pls1, Plscr1, Plscr3, Pltp, Plvap, Plxdc1, Plxdc2, Plxna1, Plxna4, Plxnb1, Plxnc1, Plxnd1, Pm20d2,
Pmaip1, Pmepa1, Pmf1, Pmm1, Pmm2, Pmp22, Pmpca, Pmpcb, Pms1, Pms2, Pmvk, Pnisr, Pnkd, Pnkp, Pnldc1, Pnma2, Pnma3, Pnma8b, Pnmt, Pno1, Pnpla1, Pnpla2, Pnpla7, Pnpla8, Pnpo,
Pnpt1, Pnrc1, Pnrc2, Poc1a, Poc1b, Podn, Podxl, Podxl2, Pofut1, Pofut4, Pogk, Poglut1, Pola2, Polb, Pold1, Pold2, Pold3, Poldip2, Poldip3, Pole, Pole2, Pole3, Pole4, Polg, Polg2,
Polh, Poli, Polk, Poll, Polm, Poln, Polq, Polr1b, Polr1c, Polr1d, Polr1f, Polr1g, Polr1h, Polr1has, Polr2a, Polr2b, Polr2c, Polr2d, Polr2e, Polr2f, Polr2j, Polr2l, Polr2m, Polr3a, Polr3b,
Polr3c, Polr3d, Polr3e, Polr3f, Polr3g, Polr3gl, Polr3h, Polr3k, Polrmt, Pom121l2, Pomc, Pomgnt1, Pomgnt2, Pomk, Pomp, Pomt1, Pon2, Pon3, Pop1, Pop5, Pop7, Popdc1, Popdc3, Por, Pou2af3,
Pou2f1, Pou2f2, Pou3f1, Pou3f2, Pou3f3, Pou4f1, Pou4f2, Pou4f3, Pou6f1, Ppa1, Ppa2, Ppan, Ppara, Ppargc1b, Ppat, Ppcdc, Ppcs, Ppdpf, Ppef2, Ppfia1, Ppfia2, Ppfia3, Ppfibp1, Pphln1, Ppib,
Ppic, Ppid, Ppif, Ppig, Ppih, Ppil1, Ppil2, Ppil3, Ppil4, Ppil6, Ppip5k1, Ppl, Ppm1a, Ppm1e, Ppm1f, Ppm1g, Ppm1h, Ppm1k, Ppm1l, Ppme1, Ppp1cb, Ppp1cc, Ppp1r12a, Ppp1r12b, Ppp1r12c,
Ppp1r13b, Ppp1r13l, Ppp1r14b, Ppp1r14c, Ppp1r15a, Ppp1r15b, Ppp1r16b, Ppp1r1a, Ppp1r1b, Ppp1r2, Ppp1r21, Ppp1r26, Ppp1r27, Ppp1r35, Ppp1r36, Ppp1r37, Ppp1r3b, Ppp1r3c, Ppp1r3d, Ppp1r3e, Ppp1r3g, Ppp1r42, Ppp1r7, Ppp1r8, Ppp1r9a,
Ppp1r9b, Ppp2ca, Ppp2cb, Ppp2r1a, Ppp2r1b, Ppp2r2b, Ppp2r2c, Ppp2r2d, Ppp2r3a, Ppp2r3d, Ppp2r5a, Ppp2r5b, Ppp2r5d, Ppp2r5e, Ppp3ca, Ppp3cc, Ppp3r1, Ppp4c, Ppp4r1, Ppp4r2, Ppp4r3a, Ppp4r3b, Ppp5c, Ppp6r3, Pprc1,
Ppt1, Ppwd1, Pqbp1, Pradc1, Praf2, Prag1, Pramel1, Prc1, Prcc, Prcd, Prcp, Prdm1, Prdm11, Prdm12, Prdm13, Prdm14, Prdm15, Prdm16, Prdm2, Prdm4, Prdm5, Prdm6, Prdm8, Prdm9, Prdx1,
Prdx2, Prdx3, Prdx4, Prdx5, Prdx6, Preb, Prelid1, Prelid3a, Prep, Prepl, Prex1, Prex2, Prickle1, Prickle2, Prickle4, Prim1, Prima1, Primpol, Prkaa1, Prkaa2, Prkab1, Prkaca, Prkacb, Prkag1, Prkag2,
Prkag3, Prkar1a, Prkar1b, Prkar2a, Prkar2b, Prkca, Prkcb, Prkcd, Prkce, Prkch, Prkcq, Prkcsh, Prkcz, Prkd1, Prkd3, Prkdc, Prkg1, Prkg2, Prkn, Prkrip1, Prlr, Prm2, Prmt3, Prmt5, Prmt7,
Prmt8, Prmt9, Prob1, Proc, Proca1, Procr, Prodh, Prodh2, Prok2, Prokr1, Prokr2, Prom1, Prom2, Prorsd1, Pros1, Proser1, Proser2, Proser3, Prox1, Prpf18, Prpf19, Prpf3, Prpf31, Prpf38a, Prpf38b,
Prpf4, Prpf40a, Prpf40b, Prpf6, Prpf8, Prph, Prps2, Prpsap1, Prpsap2, Prr14l, Prr15, Prr16, Prr18, Prr19, Prr23a1, Prr23a2, Prr23a3, Prr36, Prr5, Prr5l, Prr7, Prrc1, Prrc2a, Prrc2b, Prrc2c,
Prrg2, Prrg3, Prrg4, Prrt1, Prrt1b, Prrt3, Prrt4, Prrx1, Prrx2, Prss12, Prss16, Prss23, Prss32, Prss35, Prss36, Prss38, Prss39, Prss40, Prss41, Prss44, Prss45, Prss46, Prss48, Prss50, Prss56,
Prtg, Prtn3, Prune1, Prune2, Prxl2a, Psap, Psat1, Psd, Psd2, Psd3, Psd4, Psen2, Psip1, Pskh1, Psma1, Psma2, Psma4, Psma5, Psma7, Psma8, Psmb1, Psmb11, Psmb2, Psmb3, Psmb4,
Psmb5, Psmb7, Psmb8, Psmb9, Psmc2, Psmc3, Psmc3ip, Psmc4, Psmc5, Psmc6, Psmd1, Psmd11, Psmd12, Psmd13, Psmd2, Psmd3, Psmd4, Psmd5, Psmd6, Psmd7, Psmd8, Psmd9, Psme1, Psme2, Psme3,
Psme3ip1, Psme4, Psmf1, Psmg2, Psmg3, Pspc1, Psph, Psrc1, Pstk, Pstpip1, Pstpip2, Ptbp2, Ptbp3, Ptcd1, Ptcd2, Ptch1, Ptch2, Ptchd1, Ptchd1as, Ptchd3, Ptdss1, Ptdss2, Ptf1a, Ptger3, Ptger4,
Ptges, Ptges2, Ptges3, Ptges3l, Ptgfr, Ptgis, Ptgr2, Ptgr3, Ptgs1, Ptgs2, Pth1r, Pth2r, Pthlh, Ptk2b, Ptma, Ptms, Ptov1, Ptp4a1, Ptp4a2, Ptp4a3, Ptpa, Ptpdc1, Ptpn1, Ptpn11, Ptpn12,
Ptpn13, Ptpn14, Ptpn18, Ptpn20, Ptpn21, Ptpn3, Ptpn4, Ptpn5, Ptpn6, Ptpn7, Ptpn9, Ptpra, Ptprb, Ptprd, Ptpre, Ptprf, Ptprm, Ptprn, Ptprn2, Ptpro, Ptprs, Ptprt, Ptpru, Ptprz1, Ptrh1,
Ptrh2, Pts, Pttg1, Pttg1ip, Ptx3, Puf60, Pum2, Pum3, Pura, Purg, Pus10, Pus3, Pus7, Pus7l, Pusl1, Pvalb, Pvr, Pwp1, Pwp2, Pwwp2a, Pwwp2b, Pwwp3a, Pwwp3b, Pxdc1, Pxdn,
Pxk, Pxmp2, Pxmp4, Pxn, Pxylp1, Pycr1, Pycr2, Pygl, Pygo1, Pygo2, Pym1, Pyroxd1, Pyurf, Pyy, Qars1, Qdpr, Qki, Qng1, Qpctl, Qrfpr, Qrfprl, Qrich1, Qser1, Qsox1, Qtgal,
Qtman, Qtrt1, Qtrt2, R3hcc1, R3hcc1l, R3hdm2, R3hdm4, Rab10, Rab11a, Rab11b, Rab11fip2, Rab11fip4, Rab12, Rab13, Rab14, Rab15, Rab17, Rab18, Rab1a, Rab1b, Rab20, Rab21, Rab22a, Rab23, Rab24,
Rab26, Rab27a, Rab29, Rab2b, Rab30, Rab31, Rab33a, Rab34, Rab35, Rab36, Rab37, Rab38, Rab39a, Rab3a, Rab3b, Rab3c, Rab3d, Rab3gap2, Rab3il1, Rab3ip, Rab40b, Rab40c, Rab43, Rab4a, Rab5c,
Rab5if, Rab6b, Rab7, Rab8a, Rab8b, Rab9, Rab9b, Rabac1, Rabep2, Rabepk, Rabgap1, Rabgap1l, Rabggta, Rabggtb, Rabif, Rabl2, Rabl6, Rac3, Rad1, Rad17, Rad18, Rad23a, Rad23b, Rad50, Rad51,
Rad51ap2, Rad51c, Rad51d, Rad52, Rad54b, Rad54l2, Rad9b, Radil, Radx, Rae1, Raet1e, Raf1, Rai1, Rai14, Rai2, Rala, Ralgapa1, Ralgapa2, Ralgds, Ralgps2, Raly, Ramac, Ramacl, Ramp1, Ramp2,
Ran, Ranbp10, Ranbp2, Ranbp6, Rangap1, Rangrf, Rap1a, Rap1b, Rap1gap, Rap1gap2, Rap1gds1, Rap2a, Rapgef1, Rapgef2, Rapgef3, Rapgef4, Rapgef6, Rapgefl1, Raph1, Rapsn, Rara, Rarb, Rarg, Rarres1, Rars1,
Rars2, Rasa2, Rasa3, Rasa4, Rasal1, Rasal2, Rasal3, Rasd1, Rasd2, Rasef, Rasgef1a, Rasgef1b, Rasgef1c, Rasgrf1, Rasgrf2, Rasgrp1, Rasgrp2, Rasl10a, Rasl10b, Rasl11a, Rasl11b, Rasl12, Rasl2-9, Rassf1, Rassf10,
Rassf2, Rassf3, Rassf5, Rassf6, Rassf8, Raver2, Rax, Rb1, Rb1cc1, Rbak, Rbbp5, Rbbp6, Rbbp7, Rbbp8, Rbbp8nl, Rbbp9, Rbck1, Rbfox3, Rbis, Rbks, Rbl1, Rbm11, Rbm12, Rbm12b1, Rbm14,
Rbm15, Rbm15b, Rbm17, Rbm18, Rbm19, Rbm20, Rbm22, Rbm24, Rbm25, Rbm27, Rbm33, Rbm34, Rbm38, Rbm39, Rbm42, Rbm43, Rbm44, Rbm45, Rbm46, Rbm47, Rbm48, Rbm4b, Rbm5, Rbm6, Rbm7,
Rbms1, Rbms3, Rbmxl1, Rbmxl2, Rbp4, Rbpj, Rbpjl, Rbsn, Rc3h1, Rc3h2, Rcan1, Rcan2, Rcbtb1, Rcbtb2, Rcc1, Rcc2, Rccd1, Rchy1, Rcor1, Rcor2, Rcor3, Rcsd1, Rdh10, Rdh13, Rdh14,
Rdh5, Rdm1, Rdx, Rec8, Reck, Recql, Recql4, Recql5, Reep3, Reep6, Relch, Rell1, Rell2, Reln, Relt, Rem1, Rem2, Repin1, Reps1, Reps2, Rer1, Rere, Rerg, Ret, Retreg1,
Retreg2, Retreg3, Retsat, Rev1, Rev3l, Rex1bd, Rexo1, Rexo2, Rexo4, Rexo5, Rfc1, Rfc2, Rfc3, Rfc4, Rfc5, Rfesd, Rffl, Rflna, Rflnb, Rfng, Rft1, Rftn1, Rfwd3, Rfx1, Rfx2,
Rfx3, Rfx4, Rfx5, Rfx6, Rfx7, Rfx8, Rfxank, Rfxap, Rgcc, Rgl1, Rgl2, Rgl3, Rgma, Rgp1, Rgs10, Rgs11, Rgs12, Rgs14, Rgs16, Rgs17, Rgs19, Rgs2, Rgs20, Rgs22, Rgs3,
Rgs6, Rgs7, Rgs7bp, Rgs8, Rgs9, Rhbdd1, Rhbdd2, Rhbdd3, Rhbdf1, Rhbdf2, Rhbdl1, Rhbdl2, Rhbdl3, Rhbg, Rhcg, Rheb, Rhebl1, Rho, Rhoa, Rhob, Rhobtb1, Rhobtb3, Rhoc, Rhof, Rhog,
Rhoj, Rhoq, Rhot1, Rhot2, Rhou, Rhpn1, Ribc2, Ric1, Ric3, Ric8a, Ric8b, Rictor, Rida, Rilpl2, Rimbp2, Rimkla, Rimklb, Rims1, Rims2, Rims3, Rims4, Rin2, Rin3, Rint1, Riok1,
Riok2, Riok3, Riox2, Ripk1, Ripk3, Ripk4, Ripor2, Ripor3, Ripply2, Ripply3, Rit1, Rita1, Rln1, Rln3, Rmc1, Rmdn1, Rmdn3, Rmi1, Rmnd1, Rmnd5a, Rmnd5b, Rnase4, Rnaseh1, Rnaseh2a, Rnaseh2b,
Rnaseh2c, Rnasel, Rnd1, Rnd2, Rnd3, Rnf10, Rnf103, Rnf11, Rnf111, Rnf112, Rnf113a1, Rnf115, Rnf122, Rnf123, Rnf126, Rnf128, Rnf13, Rnf130, Rnf135, Rnf138, Rnf138rt1, Rnf139, Rnf14, Rnf141, Rnf144a,
Rnf144b, Rnf145, Rnf146, Rnf149, Rnf150, Rnf151, Rnf152, Rnf157, Rnf166, Rnf17, Rnf170, Rnf185, Rnf187, Rnf19a, Rnf19b, Rnf20, Rnf207, Rnf208, Rnf212, Rnf213, Rnf214, Rnf215, Rnf216, Rnf217, Rnf220,
Rnf222, Rnf227, Rnf25, Rnf26rt, Rnf31, Rnf32, Rnf38, Rnf39, Rnf4, Rnf41, Rnf43, Rnf44, Rnf6, Rnf7, Rnf7l, Rnf8, Rnft2, Rnmt, Rnpc3, Rnpepl1, Ro60, Robo1, Robo2, Robo3, Rock1,
Rock2, Rom1, Romo1, Ror1, Ror2, Rora, Rorb, Rorc, Rpa1, Rpa3, Rpap1, Rpap2, Rpap3, Rpe, Rpf1, Rpf2, Rpgrip1l, Rph3a, Rpia, Rpl10a, Rpl10l, Rpl11, Rpl12, Rpl13, Rpl13a,
Rpl14, Rpl15, Rpl18, Rpl18a, Rpl21, Rpl22, Rpl22l1, Rpl23, Rpl23a, Rpl26, Rpl27, Rpl27a, Rpl28, Rpl29, Rpl3, Rpl30, Rpl34, Rpl35, Rpl35a, Rpl36, Rpl36a, Rpl37, Rpl39l, Rpl4, Rpl5,
Rpl6, Rpl7, Rpl7a, Rpl9, Rpl9-ps1, Rplp0, Rplp1, Rplp2, Rpp14, Rpp21, Rpp30, Rpp38, Rprd1b, Rprd2, Rprm, Rprml, Rps13, Rps14, Rps15, Rps15a, Rps17, Rps19, Rps19bp1, Rps2, Rps20,
Rps21, Rps23, Rps23rg1, Rps25, Rps27, Rps27a, Rps27l, Rps29, Rps3, Rps3a1, Rps4x, Rps5, Rps6, Rps6ka1, Rps6ka3, Rps6ka4, Rps6ka5, Rps6kb1, Rps6kc1, Rps8, Rps9, Rptor, Rpusd1, Rpusd3, Rpusd4,
Rraga, Rragb, Rragc, Rragd, Rras2, Rreb1, Rrm1, Rrm2, Rrm2b, Rrn3, Rrp1, Rrp12, Rrp15, Rrp1b, Rrp36, Rrp7a, Rrp8, Rrp9, Rsad1, Rsbn1l, Rsf1, Rsl1d1, Rsl24d1, Rsph3a, Rsph3b,
Rsph6a, Rspo1, Rspo2, Rspo3, Rspo4, Rspry1, Rsrc1, Rsrp1, Rtbdn, Rtca, Rtkn, Rtl4, Rtl5, Rtn1, Rtn4, Rtn4r, Rtn4rl1, Rtn4rl2, Rubcn, Rubcnl, Rufy1, Rufy2, Rufy3, Rufy4, Rundc3a,
Rundc3b, Runx1t1, Runx2, Runx3, Rusc2, Rusf1, Ruvbl2, Rwdd1, Rwdd2a, Rwdd2b, Rwdd3, Rwdd4a, Rxfp3, Rxra, Rxrb, Rxrg, Rxylt1, Rybp, Ryr1, Ryr2, Ryr3, S100a3, S100a6, S100pbp, S1pr1,
S1pr3, S1pr5, Saal1, Sack1b, Sack1c, Sack1d, Sack1e, Sack1f, Sack1g, Sack1h, Sacm1l, Sae1, Safb, Safb2, Sall3, Sall4, Samd1, Samd10, Samd11, Samd12, Samd13, Samd14, Samd15, Samd4, Samd5,
Samd7, Samd8, Samhd1, Samm50, Samtor, Sanbr, Sap25, Sap30bp, Sar1b, Saraf, Sarm1, Sart1, Sart3, Sash1, Sass6, Sat1, Satb1, Satb2, Sav1, Saxo2, Saxo5, Saxo6, Saysd1, Sbds, Sbf2,
Sbk1, Sbk2, Sbno2, Sbspon, Sc5d, Scaf1, Scaf11, Scaf4, Scaf8, Scai, Scamp2, Scamp3, Scamp4, Scamp5, Scap, Scara3, Scara5, Scarb1, Scarf2, Sccpdh, Scel, Scfd1, Scfd2, Scg2, Scg3,
Scg5, Scgb1c1, Scgb2b3, Scgn, Schip1, Scin, Sclt1, Scly, Scml2, Scml4, Scn1a, Scn1b, Scn2a, Scn3b, Scn4b, Scn5a, Scn8a, Scn9a, Scnn1a, Scnn1b, Scnn1g, Sco1, Sco2, Scp2, Scrib,
Scrn1, Scrn2, Scrn3, Scrt1, Scrt2, Sct, Scube2, Scube3, Scx, Scyl1, Scyl2, Scyl3, Sdad1, Sdc1, Sdc2, Sdc3, Sdc4, Sdcbp, Sdcbp2, Sdccag8, Sde2, Sdf2, Sdf4, Sdha, Sdhaf2,
Sdhaf3, Sdhd, Sdk1, Sdk2, Sec11a, Sec11c, Sec13, Sec14l1, Sec14l2, Sec14l4, Sec14l5, Sec16a, Sec22a, Sec22b, Sec22c, Sec23b, Sec23ip, Sec24a, Sec24b, Sec24d, Sec31a, Sec31b, Sec61a1, Sec61a2, Sec61b,
Sec61bl, Sec61g, Sec62, Sec63, Secisbp2, Sel1l, Sel1l3, Selenof, Selenoh, Selenok, Selenom, Selenon, Selenos, Selenot, Selenov, Selenow, Selp, Selplg, Sem1, Sema3a, Sema3b, Sema3c, Sema3d, Sema3e, Sema3f,
Sema3g, Sema4a, Sema4b, Sema4c, Sema4d, Sema4g, Sema5a, Sema5b, Sema6a, Sema6b, Sema6d, Senp1, Senp3, Senp5, Senp8, Sephs2, Sepsecs, Septin10, Septin11, Septin2, Septin3, Septin4, Septin5, Septin8, Septin9,
Serac1, Serbp1, Serf1, Serf2, Serhl, Serinc1, Serinc2, Serinc3, Serinc4, Serinc5, Serp2, Serpinb9, Serpine1, Serpine2, Serpini1, Sertad1, Sertad2, Sertad3, Sertad4, Sertm1, Sesn1, Set, Setbp1, Setd1a, Setd2
